# vertebral fusion

Organism: Mus musculus
Source: Mouse Genome Informatics, Mammalian Phenotype annotations of single-gene genotypes

the union of one or more vertebrae into a single structure

Genes whose perturbation gives this phenotype (77):
- Abca4 (ATP-binding cassette, sub-family A member 4): Abca4<tm1a(EUCOMM)Wtsi>/Abca4<tm1a(EUCOMM)Wtsi>
- Acvr1 (activin A receptor, type 1): Acvr1<tm1Emsh>/Acvr1<+> PMID:22508565
- Arpc1b (actin related protein 2/3 complex, subunit 1B): Arpc1b<tm1a(EUCOMM)Wtsi>/Arpc1b<tm1a(EUCOMM)Wtsi>
- Asxl1 (ASXL transcriptional regulator 1): Asxl1<tm1a(EUCOMM)Wtsi>/Asxl1<+>
- Bptf (bromodomain PHD finger transcription factor): Bptf<em1(IMPC)Bay>/Bptf<+>
- Cbx5 (chromobox 5): Cbx5<tm1a(EUCOMM)Wtsi>/Cbx5<tm1a(EUCOMM)Wtsi>
- Cpap (centrosome assembly and centriole elongation protein): Cpap<tm1a(EUCOMM)Wtsi>/Cpap<tm1a(EUCOMM)Wtsi>
- Dhrs3 (dehydrogenase/reductase 3): Dhrs3<tm1Lex>/Dhrs3<tm1Lex> PMID:24005908
- Dll3 (delta like canonical Notch ligand 3): Dll3<pu>/Dll3<pu> PMID:22095884; Dll3<oma>/Dll3<oma> PMID:15153675; Dll3<tm1Rbe>/Dll3<tm1Rbe> PMID:22095884
- Dnase1l2 (deoxyribonuclease 1-like 2): Dnase1l2<tm1.1(KOMP)Wtsi>/Dnase1l2<tm1.1(KOMP)Wtsi>
- Dscc1 (DNA replication and sister chromatid cohesion 1): Dscc1<tm1a(KOMP)Wtsi>/Dscc1<tm1a(KOMP)Wtsi>
- Dyrk2 (dual-specificity tyrosine phosphorylation regulated kinase 2): Dyrk2<tm1.1Kyos>/Dyrk2<tm1.1Kyos> PMID:32758357
- Enpp1 (ectonucleotide pyrophosphatase/phosphodiesterase 1): Enpp1<ttw-Ham>/Enpp1<ttw-Ham> PMID:24770645; Enpp1<em1(IMPC)Ccpcz>/Enpp1<em1(IMPC)Ccpcz>
- f: f/f
- Fbn2 (fibrillin 2): Fbn2<em1(IMPC)Rbrc>/Fbn2<em1(IMPC)Rbrc>
- Fbrsl1 (fibrosin-like 1): Fbrsl1<em1(IMPC)Tcp>/Fbrsl1<em1(IMPC)Tcp>
- Fgf20 (fibroblast growth factor 20): Fgf20<em1(IMPC)Ccpcz>/Fgf20<em1(IMPC)Ccpcz>
- Fgf9 (fibroblast growth factor 9): Fgf9<tm1Zgwg>/Fgf9<+> PMID:28169396
- Fgfr2 (fibroblast growth factor receptor 2): Fgfr2<tm4Lni>/Fgfr2<tm4Lni> PMID:15316116; Fgfr2<m1Sgg>/Fgfr2<m1Sgg> PMID:20503384
- Fggy (FGGY carbohydrate kinase domain containing): Fggy<tm1a(KOMP)Wtsi>/Fggy<tm1a(KOMP)Wtsi>
- Fkbp8 (FK506 binding protein 8): Fkbp8<Gt(OST287985)Lex>/Fkbp8<Gt(OST287985)Lex> PMID:18003640
- Flnb (filamin, beta): Flnb<Gt(BGB085)Byg>/Flnb<Gt(BGB085)Byg> PMID:17360453; Flnb<Gt(RRF239)Byg>/Flnb<Gt(RRF239)Byg> PMID:17635842; Flnb<tm1Vshn>/Flnb<tm1Vshn> PMID:17510210
- Gli3 (GLI-Kruppel family member GLI3): Gli3<tm1Urt>/Gli3<tm1Urt> PMID:11978771
- Gm13547 (predicted gene 13547): Gm13547<tm1a(KOMP)Wtsi>/Gm13547<tm1a(KOMP)Wtsi>
- Gna11 (guanine nucleotide binding protein, alpha 11): Gna11<tm1b(EUCOMM)Wtsi>/Gna11<tm1b(EUCOMM)Wtsi>
- Gramd2a (GRAM domain containing 2A): Gramd2a<em1(IMPC)Tcp>/Gramd2a<em1(IMPC)Tcp>
- Gyg1 (glycogenin 1): Gyg1<tm1b(KOMP)Wtsi>/Gyg1<+>
- Hes7 (hes family bHLH transcription factor 7): Hes7<tm1.1Dihz>/Hes7<tm1.1Dihz> PMID:19956724; Hes7<tm1Kag>/Hes7<tm2.1Dihz> PMID:22326607; Hes7<tm3.1Dihz>/Hes7<tm3.1Dihz> PMID:22326607
- Il12a (interleukin 12a): Il12a<tm1b(EUCOMM)Hmgu>/Il12a<tm1b(EUCOMM)Hmgu>
- Jsr (jumbled spine and ribs): Jsr/Jsr<+>; Jsr/Jsr<+> PMID:10051313
- Kat14 (lysine acetyltransferase 14): Kat14<tm1a(KOMP)Wtsi>/Kat14<tm1a(KOMP)Wtsi> PMID:24652767
- Lfng (LFNG O-fucosylpeptide 3-beta-N-acetylglucosaminyltransferase): Lfng<tm1Rjo>/Lfng<tm1Rjo> PMID:9690473; Lfng<m1Btlr>/Lfng<m1Btlr>; Lfng<tm1Rjo>/Lfng<tm1Rjo> PMID:22095884
- Lrig1 (leucine-rich repeats and immunoglobulin-like domains 1): Lrig1<tm1a(EUCOMM)Wtsi>/Lrig1<tm1a(EUCOMM)Wtsi> PMID:24652767
- Lrp6 (low density lipoprotein receptor-related protein 6): Lrp6<Cd>/Lrp6<+>; Lrp6<Cd>/Lrp6<Gt(Ex187)Byg> PMID:16126904
- Lyplal1 (lysophospholipase-like 1): Lyplal1<tm1a(KOMP)Wtsi>/Lyplal1<tm1a(KOMP)Wtsi>
- mea (meander tail): mea/mea PMID:608946
- Mecom (MDS1 and EVI1 complex locus): Mecom<tm1Aspe>/Mecom<tm1Aspe> PMID:24316420
- Meox1 (mesenchyme homeobox 1): Meox1<tm1Bmk>/Meox1<tm1Bmk> PMID:12925591; Meox1<Tg(Mx1-TAX)2627Arnh>/Meox1<Tg(Mx1-TAX)2627Arnh> PMID:12925591
- Mesp2 (mesoderm posterior 2): Mesp2<tm7(mespb)Ysa>/Mesp2<tm7(mespb)Ysa> PMID:11973278; Mesp2<tm1Ysa>/Mesp2<tm7(mespb)Ysa> PMID:11973278; Mesp2<tm1Ysa>/Mesp2<tm7.1(mespb)Ysa> PMID:11973278; 2 more
- Mirc1: Mirc1<tm1.1Aven>/Mirc1<tm1.1Aven> PMID:26029871; Mirc1<tm1.1Aven>/Mirc1<+> PMID:26029871; Mirc1<tm2.1Aven>/Mirc1<tm2.1Aven> PMID:26029871; 3 more
- Mycn (Mycn proto-oncogene, bHLH transcription factor): Mycn<tm1Nagy>/Mycn<tm1Nagy> PMID:9635194; Mycn<tm1Nagy>/Mycn<tm2.1Nagy> PMID:9635194; Mycn<tm2.1Nagy>/Mycn<+> PMID:9635194
- Nrarp (Notch-regulated ankyrin repeat protein): Nrarp<tm1Grid>/Nrarp<tm1Grid> PMID:21998026
- Os9 (amplified in osteosarcoma): Os9<tm1a(EUCOMM)Wtsi>/Os9<tm1a(EUCOMM)Wtsi>
- Pdss2 (prenyl (solanesyl) diphosphate synthase, subunit 2): Pdss2<tm1b(EUCOMM)Hmgu>/Pdss2<+>
- Pole3 (polymerase (DNA directed), epsilon 3 (p17 subunit)): Pole3<tm1(KOMP)Vlcg>/Pole3<tm1(KOMP)Vlcg> PMID:32553171
- Ppp1r42 (protein phosphatase 1, regulatory subunit 42): Ppp1r42<tm1a(KOMP)Wtsi>/Ppp1r42<tm1a(KOMP)Wtsi>
- Ppp5c (protein phosphatase 5, catalytic subunit): Ppp5c<tm1a(EUCOMM)Wtsi>/Ppp5c<tm1a(EUCOMM)Wtsi>; Ppp5c<tm1a(EUCOMM)Wtsi>/Ppp5c<tm1a(EUCOMM)Wtsi> PMID:24652767
- Psen1 (presenilin 1): Psen1<tm1Shn>/Psen1<tm1Shn> PMID:9160754
- Rnf168 (ring finger protein 168): Rnf168<tm2b(EUCOMM)Hmgu>/Rnf168<tm2b(EUCOMM)Hmgu>
- Rpl10a (ribosomal protein L10A): Rpl10a<em2Mbar>/Rpl10a<em2Mbar> PMID:36123354
- Rpl38 (ribosomal protein L38): Rpl38<Ts>/Rpl38<+>
- Rps7 (ribosomal protein S7): Rps7<Zma>/Rps7<+> PMID:23382688
- Scn3b (sodium channel, voltage-gated, type III, beta): Scn3b<tm1a(KOMP)Wtsi>/Scn3b<tm1a(KOMP)Wtsi>
- Scs: Scs/Scs; Scs/+
- Sel1l (sel-1 suppressor of lin-12-like (C. elegans)): Sel1l<tm1e(KOMP)Wtsi>/Sel1l<+>
- Selenon (selenoprotein N): Selenon<tm1a(KOMP)Wtsi>/Selenon<tm1a(KOMP)Wtsi>
- Setd3 (SET domain containing 3): Setd3<tm1.1(NCOM)Mfgc>/Setd3<tm1.1(NCOM)Mfgc>
- Setd5 (SET domain containing 5): Setd5<tm1a(EUCOMM)Wtsi>/Setd5<+>
- Sirt3 (sirtuin 3): Sirt3<tm1b(EUCOMM)Wtsi>/Sirt3<tm1b(EUCOMM)Wtsi>
- skax1: skax1/skax1 PMID:12955145
- Slc29a1 (solute carrier family 29 (nucleoside transporters), member 1): Slc29a1<tm2b(NCOM)Mfgc>/Slc29a1<tm2b(NCOM)Mfgc>
- Slx4 (SLX4 structure-specific endonuclease subunit): Slx4<tm1a(EUCOMM)Wtsi>/Slx4<tm1a(EUCOMM)Wtsi> PMID:21240276
- Spred1 (sprouty protein with EVH-1 domain 1, related sequence): Spred1<em1(IMPC)Ccpcz>/Spred1<em1(IMPC)Ccpcz>
- T (brachyury, T-box transcription factor T): T<c>/T<+> PMID:5906493
- Tbx6 (T-box 6): Tbx6<em3Fzh>/Tbx6<em3Fzh> PMID:31888956; Tbx6<em1Fzh>/Tbx6<em2Fzh> PMID:30307510
- Tcf7l2 (transcription factor 7 like 2, T cell specific, HMG box): Tcf7l2<tm1a(EUCOMM)Wtsi>/Tcf7l2<tm1a(EUCOMM)Wtsi>
- Tcof1 (treacle ribosome biogenesis factor 1): Tcof1<tm1Mjd>/Tcof1<+> PMID:15042714
- Tmc6 (transmembrane channel-like gene family 6): Tmc6<tm1a(EUCOMM)Wtsi>/Tmc6<tm1a(EUCOMM)Wtsi>
- Tmem248 (transmembrane protein 248): Tmem248<tm1.1(KOMP)Vlcg>/Tmem248<tm1.1(KOMP)Vlcg>
- Ttc28 (tetratricopeptide repeat domain 28): Ttc28<tm1b(EUCOMM)Hmgu>/Ttc28<tm1b(EUCOMM)Hmgu>
- Ube2g1 (ubiquitin-conjugating enzyme E2G 1): Ube2g1<tm1b(EUCOMM)Hmgu>/Ube2g1<tm1b(EUCOMM)Hmgu>
- Ushbp1 (USH1 protein network component harmonin binding protein 1): Ushbp1<tm1a(EUCOMM)Wtsi>/Ushbp1<tm1a(EUCOMM)Wtsi>
- Vangl2 (VANGL planar cell polarity 2): Vangl2<Lp>/Vangl2<Lp> PMID:13435227
- Wdr37 (WD repeat domain 37): Wdr37<tm1a(KOMP)Wtsi>/Wdr37<tm1a(KOMP)Wtsi>
- Wnt5a (WNT family member 5A): Wnt5a<tm1Amc>/Wnt5a<tm1Amc> PMID:10021340
- Xbp1 (X-box binding protein 1): Xbp1<tm1a(EUCOMM)Wtsi>/Xbp1<+>
- Zscan2 (zinc finger and SCAN domain containing 2): Zscan2<tm1a(KOMP)Wtsi>/Zscan2<tm1a(KOMP)Wtsi>

Further genes annotated to more specific terms (105):
1700067K01Rik Adamts3 Aff3 am Axin1 B9d2 Bmal1 Bmp4 Bmp7 Brd2 Cacna1s Capza2 Cdx1 Cert1 Chtop Chuk Cirsr Cog6 Col4a2 Crim1 Deaf1 Dmrt2 Dnm3os Eya1 Fgf3
Fut8 Gas2l2 Gm5544 Gnai3 Gt(ROSA)26Sor Hoxb3 Hoxd Hoxd1 Hoxd10 Hoxd13 Hoxd3 Hoxd9 Hs2st1 Hvf Hyal2 Ift140 Kmt2a Knk Lmo4 Ltap1 Mbtd1 Mllt3 Msgn1 Mybphl Myf5
Myo9a Nacc1 Ndc1 Noto Npat Npr3 Nsun2 Otud7b Pals2 Pax1 Pds5a Pdzk1 Phc1 Phc2 Plxnd1 Polb Pole4 Prrc2b Psph Rai1 Rala Rara Rarb Rarg Rf
rh Rlim Ror2 Rpgrip1l Rpl24 Rundc1 Scmh1 Sema3a Sh3pxd2a Shh Six1 Slc20a2 Slc25a4 Slc35a3 Smarcad1 Smg9 Ssr2 Sulf2 Tacc3 Tal Tbx1 Tent5c Trim45 Tshz1 Uncx
us Wac Wbp11 Xndc1 Zic2

Identifier: MP:0004609
Synonyms: fused vertebrae; vertebral ankylosis
Parent terms: is a abnormal vertebrae morphology; is a fused joints
Child terms with annotated genes: fusion of vertebral bodies (14); fusion of vertebral arches (65); caudal vertebral fusion (19); cervical vertebral fusion (45); lumbar vertebral fusion (14); sacral vertebral fusion (14); thoracic vertebral fusion (14)
